opioid receptor signaling pathway
Mus musculus, miEAA, miRPathDB GO Biological process mature

microRNAs (1):
- mmu-miR-3964
